GO term: ribonucleoprotein complex
Species: Canis lupus familiaris
Database: Gene Ontology annotations
Description: A macromolecular complex that contains both RNA and protein molecules.
Identifier: GO:1990904
Synonyms: protein-RNA complex; RNA-protein complex; RNP
Parent terms: is a protein-containing complex
Child terms with annotated genes: spliceosomal complex (228); telomerase holoenzyme complex (14); sno(s)RNA-containing ribonucleoprotein complex (24); small nuclear ribonucleoprotein complex (162); ribonuclease P complex (17); preribosome (101); RNAi effector complex (262); multi-eIF complex (2); ribosomal subunit (378); signal recognition particle (33); pre-snoRNP complex (4); translation initiation complex (1); cytosolic translation preinitiation complex (21); histone pre-mRNA 3'end processing complex (3); TERT-RMRP complex (1)
Aspect: cellular component
Further genes annotated only to more specific terms: 1105
Evidence codes: IBA biological aspect of ancestor; IEA electronic annotation; ISS sequence or structural similarity

Genes annotated directly (1):
- HSPA1A (heat shock protein 70): part of, ISS

Genes annotated directly: part of, IEA (94):
- A0A8I3MH57
- A0A8I3NL41
- A0A8I3P3J0
- A0A8I3PFW4
- A0A8I3PHX4
- A0A8I3PQH9
- A0A8I3RR07
- A0A8I3S472
- AGO2 (argonaute RISC catalytic component 2)
- BOP1 (BOP1 ribosomal biogenesis factor)
- BRCA1 (BRCA1 DNA repair associated)
- CASC3 (CASC3 exon junction complex subunit)
- CBX5 (chromobox 5)
- CELF2 (CUGBP Elav-like family member 2)
- DDX1 (DEAD-box helicase 1)
- DYRK2 (dual specificity tyrosine phosphorylation regulated kinase 2)
- EFTUD2 (elongation factor Tu GTP binding domain containing 2)
- ELAVL1 (ELAV like RNA binding protein 1)
- ELAVL2 (ELAV like RNA binding protein 2)
- ELAVL3 (ELAV like RNA binding protein 3)
- ELAVL4 (ELAV like RNA binding protein 4)
- EPRS1 (glutamyl-prolyl-tRNA synthetase 1)
- ERG (ETS transcription factor ERG)
- G3BP1 (G3BP stress granule assembly factor 1)
- G3BP2 (G3BP stress granule assembly factor 2)
- GSK3B (glycogen synthase kinase 3 beta)
- GTF3C1 (general transcription factor IIIC subunit 1)
- HDAC1 (histone deacetylase 1)
- HNRNPA2B1 (heterogeneous nuclear ribonucleoprotein A2/B1)
- HNRNPAB (heterogeneous nuclear ribonucleoprotein A/B)
- HNRNPD (heterogeneous nuclear ribonucleoprotein D)
- HNRNPK (heterogeneous nuclear ribonucleoprotein K)
- HNRNPL (heterogeneous nuclear ribonucleoprotein L)
- HNRNPM (heterogeneous nuclear ribonucleoprotein M)
- HNRNPU (heterogeneous nuclear ribonucleoprotein U)
- IGF2BP1 (insulin like growth factor 2 mRNA binding protein 1)
- ILF2 (interleukin enhancer binding factor 2)
- ILF3 (interleukin enhancer binding factor 3)
- IQGAP1 (IQ motif containing GTPase activating protein 1)
- JARID2 (jumonji and AT-rich interaction domain containing 2)
- JMJD6 (jumonji domain containing 6, arginine demethylase and lysine hydroxylase)
- JRK (Jrk helix-turn-helix protein)
- LARP6 (La ribonucleoprotein 6, translational regulator)
- LARP7 (La ribonucleoprotein 7, transcriptional regulator)
- LOC111098242 (small nuclear ribonucleoprotein G-like)
- LOC119877638 (NHP2-like protein 1)
- LOC119881680 (heterogeneous nuclear ribonucleoprotein A3)
- LOC480466 (ELAV-like protein 1)
- LOC608162 (40S ribosomal protein S2-like)
- LOC609886 (NHP2-like protein 1)
- LRPPRC (leucine rich pentatricopeptide repeat containing)
- LRRK2 (leucine rich repeat kinase 2)
- LSM7 (LSM7 homolog, U6 small nuclear RNA and mRNA degradation associated)
- MEPCE (methylphosphate capping enzyme)
- MRPL41 (mitochondrial ribosomal protein L41)
- MRPS5 (mitochondrial ribosomal protein S5)
- MVP (major vault protein)
- NCBP1 (nuclear cap binding protein subunit 1)
- NFATC2 (nuclear factor of activated T cells 2)
- NPM1 (nucleophosmin 1)
- NUCLEOLIN (nucleolin multifunctional protein)
- NUP62 (nucleoporin 62)
- NUP98 (nucleoporin 98 and 96 precursor)
- PIH1D1 (PIH1 domain containing 1)
- RBMS1 (RNA binding motif single stranded interacting protein 1)
- RBMS3 (RNA binding motif single stranded interacting protein 3)
- RNF2 (ring finger protein 2)
- RO60 (Ro60, Y RNA binding protein)
- RPL13A (ribosomal protein L13a)
- RPL22 (ribosomal protein L22)
- RPL27 (ribosomal protein L27)
- RPL7A (ribosomal protein L7a)
- RPS2 (ribosomal protein S2)
- RPS3 (ribosomal protein S3)
- RPS4X (ribosomal protein S4 X-linked)
- RUVBL1 (RuvB like AAA ATPase 1)
- RUVBL2 (RuvB like AAA ATPase 2)
- SLBP (stem-loop histone mRNA binding protein)
- SNRNP35 (small nuclear ribonucleoprotein U11/U12 subunit 35)
- SNRPG (small nuclear ribonucleoprotein polypeptide G)
- SRRT (serrate, RNA effector molecule)
- SSB (small RNA binding exonuclease protection factor La)
- SUZ12 (SUZ12 polycomb repressive complex 2 subunit)
- TDRD1 (tudor domain containing 1)
- TDRD7 (tudor domain containing 7)
- TEFM (transcription elongation factor, mitochondrial)
- TEP1 (telomerase associated protein 1)
- TUNAR
- XPO1 (exportin 1)
- XRCC5 (X-ray repair cross complementing 5)
- YY1 (YY1 transcription factor)
- ZFP36 (ZFP36 ring finger protein)
- ZFP36L1 (ZFP36 ring finger protein like 1)
- ZNF827 (zinc finger protein 827)

Genes annotated directly: part of, IBA (54):
A0A8I3RUI4, A0A8I3P8Q6, RBMS2, A0A8I3PH32, A0A8I3PS90, LOC119878910, A0A8I3S0F2, RBM45, A0A8I3MGK0, A0A8I3P1J1, A0A8I3PAA0, A0A8I3S1A3, RBM12, A0A8I3N017, ESRP1, A0A8I3NT96, A0A8I3S7Z5, A0A8I3N4G6, DDX17, A0A8I3MTQ8, A0A8I3NEX8, A0A8I3MQ55, CELF4, A0A8I3PX57, A0A8I3SA62,
A0A8I3NW83, PABPC1L, PABPC4L, A0A8I3MLN1, A0A8I3N0G5, A0A8I3PBC6, CELF3, A0A8I3P5Z5, HNRNPH1, A0A8I3S2B8, CELF6, A0A8I3PBI3, A0A8I3PCT7, L1TD1, A0A8I3RYC7, CELF5, A0A8I3PGJ6, A0A8I3PZI4, A0A8I3NCH4, ESRP2, HNRNPH3, PABPC5, HNRNPF, RBM12B, CELF1,
A0A8I3NP45, A0A8I3NTA7, A0A8I3PZP4, GRSF1

Genes annotated directly: part of, IBA; IEA (15):
A0A8I3NQX9, A0A8I3PA33, DAZAP1, DDX5, DHX9, EEF2, EFL1, HNRNPH2, HNRNPR, MYEF2, PABPC4, PIH1D2, SECISBP2, SECISBP2L, SYNCRIP
